Organism: Homo sapiens
Source: LncTarD

Positively regulated targets (1):
- MYC (MYC proto-oncogene, bHLH transcription factor): Malignant glioma, interact with mRNA, cell proliferation(+);cell invasion(+);cell migration(+);tumor growth(+);WNT/beta-catenin signaling pathway(+); PMID 33015800

Regulator (lncRNA or gene): SUMO1P4 (SUMO1 pseudogene 4)
